Organism: Homo sapiens
Source: Enrichr library PFOCR Pathways 2023
Set type: genes read from a pathway figure of a published paper
Resource: https://pfocr.wikipathways.org/

Genes (9):
- BAP1 (BRCA1 associated deubiquitinase 1)
- BCL2 (BCL2 apoptosis regulator)
- DROSHA (drosha ribonuclease III)
- EZH2 (enhancer of zeste 2 polycomb repressive complex 2 subunit)
- LATS2 (large tumor suppressor kinase 2)
- MDM2 (MDM2 proto-oncogene)
- MET (MET proto-oncogene, receptor tyrosine kinase)
- MYC (MYC proto-oncogene, bHLH transcription factor)
- NF2 (NF2, moesin-ezrin-radixin like (MERLIN) tumor suppressor)

Set: PMC7020748 F2
Study: PMC7020748
